# acyl-CoA hydrolase activity

Organism: Homo sapiens
Source: Gene Ontology annotations
Aspect: molecular function
Evidence codes: IDA direct assay; IEA electronic annotation; TAS traceable author statement

Catalysis of the reaction: an acyl-CoA + H2O = a carboxylate + CoA + H+.

Genes annotated directly (4):
- CLYBL (citramalyl-CoA lyase): enables, IDA (has input (3S)-3-carboxy-3-hydroxypropanoyl-CoA(5-); has output (S)-malate(2-); part of toxic metabolite repair) PMID:40108300; IEA
- ACOT8 (acyl-CoA thioesterase 8): enables, TAS; IEA
- ACOT4 (acyl-CoA thioesterase 4): enables, IEA
- BAAT (bile acid-CoA:amino acid N-acyltransferase): enables, IEA

Further genes annotated to more specific terms (26):
OLAH, ACOT1, ACOT13, PLA2G6, ABCD2, ABCD1, HADHA, LOC344967, DESI2, PPT2, ACOT11, ABCD3, THEM4, ACOT7, ACAA2, HIBCH, MBLAC2, DESI1, CLN5, ACOT6, ACOT12, ACSBG2, PPT1, THEM5, ACOT9,
ACOT2

Identifier: GO:0016289
Parent terms: is a thiolester hydrolase activity; is a deacylase activity
Child terms with annotated genes: acetyl-CoA hydrolase activity (4); succinyl-CoA hydrolase activity (2); choloyl-CoA hydrolase activity (2); acetoacetyl-CoA hydrolase activity (1); fatty acyl-CoA hydrolase activity (29); hydroxymethylglutaryl-CoA hydrolase activity (1)
